# HAMP

Organism: Homo sapiens
Source: Harmonizome dataset Pathway Commons Protein-Protein Interactions
Set type: interacting protein
Association: protein-protein associations from low-throughput or high-throughput protein-protein interaction data
Measurement: association by data aggregation

hepcidin antimicrobial peptide. The product encoded by this gene is involved in the maintenance of iron homeostasis, and it is necessary for the regulation of iron storage in macrophages, and for intestinal iron absorption. The preproprotein is post-translationally cleaved into mature peptides of 20, 22 and 25 amino acids, and these active peptides are rich in cysteines, which form intramolecular bonds that stabilize their beta-sheet structures. These peptides exhibit antimicrobial activity against bacteria and fungi. Mutations in this gene cause hemochromatosis type 2B, also known as juvenile hemochromatosis, a disease caused by severe iron overload that results in cardiomyopathy, cirrhosis, and endocrine failure. [provided by RefSeq, Oct 2014] (NCBI Entrez Gene Database, 57817)

Genes (3):
- CKAP4 (cytoskeleton associated protein 4)
- SLC40A1 (solute carrier family 40 member 1)
- VKORC1 (vitamin K epoxide reductase complex subunit 1)

Link: http://www.ncbi.nlm.nih.gov/gene/57817
